Leukocyte Lung CL:0000738
Mus musculus, Enrichr library Tabula Muris

Set type: marker genes of a cell type
Resource: https://tabula-muris.ds.czbiohub.org/

Genes (68):
- Pglyrp1 (peptidoglycan recognition protein 1)
- Slc7a11 (solute carrier family 7 (cationic amino acid transporter, y+ system), member 11)
- Tarm1 (T cell-interacting, activating receptor on myeloid cells 1)
- Dhrs9 (dehydrogenase/reductase 9)
- Gda (guanine deaminase)
- Mmp9 (matrix metallopeptidase 9)
- Bst1 (bone marrow stromal cell antigen 1)
- S100a9 (S100 calcium binding protein A9 (calgranulin B))
- Cxcl2 (C-X-C motif chemokine ligand 2)
- Csf3r (colony stimulating factor 3 receptor)
- Lmnb1 (lamin B1)
- Hp (haptoglobin)
- Lst1 (leukocyte specific transcript 1)
- Rdh12 (retinol dehydrogenase 12)
- Tyrobp (TYRO protein tyrosine kinase binding protein)
- Slc16a3 (solute carrier family 16 (monocarboxylic acid transporters), member 3)
- Pilra (paired immunoglobin-like type 2 receptor alpha)
- Slpi (secretory leukocyte peptidase inhibitor)
- Hk3 (hexokinase 3)
- Clec4d (C-type lectin domain family 4, member d)
- Pla2g7 (phospholipase A2, group VII (platelet-activating factor acetylhydrolase, plasma))
- Sfxn5 (sideroflexin 5)
- Foxd4 (forkhead box D4)
- Mmp8 (matrix metallopeptidase 8)
- Pygl (liver glycogen phosphorylase)
- Fgr (FGR proto-oncogene, Src family tyrosine kinase)
- Ifitm1 (interferon induced transmembrane protein 1)
- Retn (resistin)
- Adam8 (a disintegrin and metallopeptidase domain 8)
- Lilrb4a (leukocyte immunoglobulin-like receptor, subfamily B, member 4A)
- Nlrp12 (NLR family, pyrin domain containing 12)
- C5ar1 (complement component 5a receptor 1)
- Osm (oncostatin M)
- Nlrp3 (NLR family, pyrin domain containing 3)
- Asprv1 (aspartic peptidase, retroviral-like 1)
- Ncf1 (neutrophil cytosolic factor 1)
- Csf2rb (colony stimulating factor 2 receptor, beta, low-affinity (granulocyte-macrophage))
- Tnfaip2 (tumor necrosis factor, alpha-induced protein 2)
- Sell (selectin, lymphocyte)
- Ccr1 (C-C motif chemokine receptor 1)
- Fpr2 (formyl peptide receptor 2)
- Cxcr2 (C-X-C motif chemokine receptor 2)
- Il1r2 (interleukin 1 receptor, type II)
- Stk17b (serine/threonine kinase 17b (apoptosis-inducing))
- Clec4e (C-type lectin domain family 4, member e)
- Clec7a (C-type lectin domain family 7, member a)
- Slc32a1 (solute carrier family 32 (GABA vesicular transporter), member 1)
- Cd101 (CD101 antigen)
- Mxd1 (MAX dimerization protein 1)
- Slc40a1 (solute carrier family 40 (iron-regulated transporter), member 1)
- Arg2 (arginase type II)
- Cd300a (CD300A molecule)
- Padi4 (peptidyl arginine deiminase, type IV)
- Trpm2 (transient receptor potential cation channel, subfamily M, member 2)
- S100a8 (S100 calcium binding protein A8 (calgranulin A))
- Cd300ld (CD300 molecule like family member d)
- Alox5ap (arachidonate 5-lipoxygenase activating protein)
- Fpr1 (formyl peptide receptor 1)
- Cd300lf (CD300 molecule like family member F)
- Pirb (paired Ig-like receptor B)
- Alox5 (arachidonate 5-lipoxygenase)
- Lilra6 (leukocyte immunoglobulin-like receptor, subfamily A (with TM domain), member 6)
- Pram1 (PML-RAR alpha-regulated adaptor molecule 1)
- Il1b (interleukin 1 beta)
- Fcer1g (Fc receptor, IgE, high affinity I, gamma polypeptide)
- Hdc (histidine decarboxylase)
- Trem1 (triggering receptor expressed on myeloid cells 1)
- Il1rn (interleukin 1 receptor antagonist)
